microRNA set: negative regulation of mitophagy (GO:1901525)
Species: Mus musculus
Database: miEAA, GO Annotations indirect mature

microRNAs (6):
mmu-miR-138-5p, mmu-miR-224-5p, mmu-miR-335-5p, mmu-miR-377-3p, mmu-miR-421-5p, mmu-miR-466q
